Organism: Mus musculus
Source: PANTHER Pathway, Enrichment Map gene sets
Note: members projected from human orthologs

Genes (2):
Atp5f1b, Atp5f1c

Pathway: ATP synthesis
Identifier: P02721
